Set: peripheral t-cell lymphoma
Species: Homo sapiens
Database: Harmonizome dataset DISEASES Text-mining Gene-Disease Association Evidence Scores
Description: A mature T-cell and NK-cell lymphoma includes a group of T-cell lymphomas that develop away from the thymus. (Human Disease Ontology, DOID_0050749)
Set type: disease
Association: gene-disease associations from automated text-mining of biomedical literature
Measurement: association by text-mining

Genes (401):
CD4, CD7, TIA1, HDAC9, NCAM1, CD5, ALK, GZMB, CXCL13, IL2, IL2RA, CD52, PLS3, KIR3DL2, TARP, BCL6, NAV3, IRF6, CTAGE1, CCL17, HECA, IFNA1, CXCR3, MDFI, ITK,
PDLIM7, STAT3, IL7, CCL27, FUT4, FOXP3, IL15, OAT, PAX5, B3GAT1, JAK3, ADA, GTSF1, PHYH, PNP, TNFRSF8, TRAC, PRF1, CD68, TP53, BCL7A, CD79A, IGFL2, SKAP1, PTPRC,
PAX2, IL4, CCR5, CCR7, ICAM1, CD22, FASLG, BCL3, IL31, SYK, MBNL1, SLC35B2, CXCL10, CXCR5, CD19, HDAC1, STAT5A, CCL22, GNG8, CCR3, LCK, GPR137B, DERL2, STAT2, CCL26,
NCR1, CD1A, EIF3G, DUSP22, ZNF195, ITGAL, FOXG1, LGTN, LAX1, SCARB2, CRYBG1, HDAC11, KLHL42, IRF4, STAT4, IL10, CD36, DEFA3, NKIRAS2, RHOF, B2M, TRIP13, IL16, ZBTB7B, CCL21,
HDAC6, SCARB1, CD8B, CXCL9, MYCBP2, CCR6, AHI1, ATL3, S100A9, CD69, HDAC2, NKG7, IKZF2, SELE, SATB1, CD8A, TBX21, LAMP3, TOX, PSMD3, ICOS, KIR2DL1, ITGAE, DHFR, CDKN2A,
CHL1, CD83, ANXA5, STAT5B, CCDC68, IFNA2, SLFN12, ICAM3, TNF, CDKN2B, BCL2L1, GBP5, TGFB1, CD40LG, XRCC6, THY1, KLRC4, CCR8, LGALS1, HDAC3, CASP3, MTAP, GLIS2, CRNN, GAGE12G,
LCP2, MIA2, PARP1, ASRGL1, NECTIN2, CD27, IFI35, TFRC, ITGAM, SKP1, TMOD1, CD209, ESYT1, EEF2, TET2, GZMA, RAB13, LTV1, NOMO1, PIDD1, CD34, ATP1B2, HRAS, GRB2, RAD23B,
KLRC1, CTAG2, IL1A, KLRD1, TLR8, BATF3, SELL, S100A5, PRG2, DLEU1, BCL2, NOTCH1, SMUG1, CCND1, TSGA10, TMPO, CCL18, BIRC5, MIR187, PDGFRA, TBL1XR1, STAT1, DLL1, DNTT, IL32,
AKT1, TNFSF10, HLA-C, NUDC, MKNK2, CD86, PDCD1, DNM3, RAB10, HACE1, BIRC3, TLR9, IL5, GATA3, STK17B, HLA-B, MIR93, CCHCR1, GAGE12F, FPGS, HELT, JUND, DNMT3B, BCL10, CCL20,
SPO11, CNST, PCNA, ZBTB44, C14orf93, TCL1A, ANGPT4, ALPP, SYCP1, BOK, ITGA4, BCL2L10, MLANA, MAGEA9, MAGEA9B, UNC13B, SCPEP1, MICB, LUZP4, ING2, BCL2L11, ABCB1, EIF3H, CD163, STK24,
CD164, CR1, HELLS, CD160, PANX2, STAT6, ALPG, ALPL, GZMM, MAGEA12, PRKCQ, CNOT8, REL, CXCR1, SCYL1, PIP5K1B, LYZ, BAG4, CDKN2C, CD1C, NPM1, ATL2, RGCC, IK, TWIST1,
VCAM1, JAK2, CD38, PDCD10, ACP3, TACC1, NODAL, NFKBIZ, GUSB, LTA, IDH2, CSF2, ING3, ICAM2, H3-7, MTOR, STAB1, MIR21, SYCP3, KRT16, RAB2A, BAX, H3-3B, H3-3A, S100A7,
CDO1, HSP90AA1, WT1, ITGAD, SIRPA, MXD4, CEACAM8, FSCN1, IL17F, GZMH, IFNE, CCR1, TSHB, CTLA4, CD33, CD58, CCL11, CDAN1, FGFR3, AGK, S100P, SSX4B, SSX4, ZNF217, BAGE2,
MIR223, PLVAP, CADM1, PDPN, MIRLET7D, PTPRG, SLAMF1, EPHA7, MICA, OSTC, KLRK1, NEDD4L, MAGEC1, KIF11, CCR4, ACOT7, MYBL2, HHEX, HCK, SSX1, RHOB, BIN1, PKN1, CD226, NTS,
CCDC27, FAS, CLEC2A, MYCL, IFNA21, RBP2, PAK1, CD207, KPNA2, ENTPD1, CD244, CDSN, IFNGR2, ESPN, IFNA17, ITGB1, FABP5, STK26, CD1B, MIR27B, MGAT5, ZFYVE9, BCL11B, CISH, CFD,
MKNK1, BUB3, PLA2G4D, BTRC, THBS4, MAX, PLCG1, SET, CD40, RELB, IL17A, OAS1, ZBTB16, TCHH, HRK, KLF10, LY75, HBG2, G6PD, JAK1, CD274, GPR15, KIR2DL2, NFKBIA, CXCL12,
GAGE1
